Progressive Familial Intrahepatic Cholestasis 12
Rattus norvegicus, Rat Genome Database disease ontology annotations

A disease characterized by neonatal-onset jaundice and conjugated hyperbilirubinemia, associated with intense pruritus. Caused by homozygous or compound heterozygous mutation in the VPS33B gene on chromosome 15q26.

Identifier: DOID:9001910
Synonyms: CHOLESTASIS, ISOLATED LOW-GGT; PFIC12
Parent terms: is a progressive familial intrahepatic cholestasis
Evidence codes: ISO sequence orthology

Genes annotated directly (1):
- Vps33b (VPS33B, late endosome and lysosome associated): ISO from OMIM; ISO from ClinVar PMID:15052268
